Organism: Homo sapiens
Source: Harmonizome dataset HuGE Navigator Gene-Phenotype Associations
Set type: phenotype
Association: gene-phenotype associations by automated GWAS curation
Measurement: genetic association by text-mining

Genes (10):
- ACE (angiotensin I converting enzyme)
- ADORA1 (adenosine A1 receptor)
- ADORA2A (adenosine A2a receptor)
- ADRB3 (adrenoceptor beta 3)
- APOE (apolipoprotein E)
- INS (insulin)
- NOS3 (nitric oxide synthase 3)
- SERPINE1 (serpin family E member 1)
- SLC6A4 (solute carrier family 6 member 4)
- TNF (tumor necrosis factor)

Gene list: Sleep Apnea Syndromes
